Organism: Homo sapiens
Source: MSigDB 2026.2.Hs, Human Phenotype Ontology

Members (8):
SPTBN1, CFI, HELLPAR, CFH, NR3C2, ASH1L, CD46, MYT1L

Gene list: HP_MATERNAL_HYPERTENSION
Maternal hypertension. Increased blood pressure during a pregnancy. [https://orcid.org/0009-0006-4530-3154]
Exact source: HP:0008071
